Organism: Homo sapiens
Source: Harmonizome dataset HuGE Navigator Gene-Phenotype Associations
Set type: phenotype
Association: gene-phenotype associations by automated GWAS curation
Measurement: genetic association by text-mining

Genes (195):
MTRR, HDAC10, IL2RB, HSPA5, MIR146A, HLA-DQA1, EPHX1, GRAP2, RB1, CYP2A6, NFKB1, CYP2D6, TP53, CXCL14, THBS2, SERPINE1, INS, ADH1C, MMP2, KIR3DS1, PGD, CCL2, CDKN1B, TFRC, CRHR2,
MIR196A2, VEGFA, VKORC1, MPO, CYP1A1, CYP1B1, SPARC, CASP14, KIR2DL4, AFP, F5, VDR, ESR1, KIR2DS4, TYMS, MT1X, MLH1, LTBP2, ALDOB, NAT2, IL10, XPC, MMP1, UGT1A4, KLF6,
NAT1, IGF1, GSTO2, LIPC, CABIN1, UGT1A9, CYP2E1, ERCC5, TNF, MTHFR, MMP9, CDH1, CXCL12, ABCB11, KIR2DL2, MMP21, CD81, GSTM3, CYP19A1, CXCR4, GPX1, KIR2DL5A, KIR3DL2, STAT5A, GSTT1,
MMP8, XRCC1, TERF1, UGT1A6, EGFR, PLA2G12B, CX3CR1, ADH1B, STAT3, UGT1A8, COMT, CD80, MMP3, IFNAR1, NFKBIA, MX1, TGFB1, HLA-DPB1, AGT, CTLA4, KIF1B, MYH1, FAS, IGF2R, TERF2,
ITGAV, TGFA, IGFBP3, CCND2, CYP1A2, PTCH1, ABCB4, ABCB1, MDM2, SMYD3, GFRA1, KIR2DS2, UBE4B, FGFR4, IL12A, CCND1, CCR5, IFI27, MASP2, SOD2, IL4, IL1A, F7, CDC6, IL6,
CCL5, XRCC3, F2, STAT1, IGF2, CYP3A4, UGT1A3, MAD1L1, CXCL10, IGF1R, UGT1A7, HLA-C, ERCC2, CTNNB1, IL1RN, PTGS2, IFNG, DNMT3B, CYP7A1, MMP7, SPP1, KIR2DL1, CYP17A1, IL1B, HMGCR,
HIF1A, ALDH2, FGL1, IFNAR2, NQO1, HLA-DQB1, MBL2, PPARA, KIR2DL3, MSH2, SRD5A2, IL2, THBS4, CD34, EGF, GSTO1, JAK1, HSPA1B, HLA-DRB1, KIR2DS1, KIR3DL1, SERPINA1, KIR3DL3, CYP2C19, KIR2DS3,
GSTP1, GSTM1, OGG1, CCR2, IL18R1, UGT1A10, KDR, GSTA1, FASLG, CYP3A5, AR, IL12RB1, DLC1, CAT, BTRC, HFE, IL18, PAPSS1, KIR2DS5, AURKA

Gene set: Carcinoma, Hepatocellular
